GO term: eukaryotic initiation factor 4G binding
Species: Aspergillus nidulans FGSC A4
Database: Gene Ontology annotations
Description: Binding to eukaryotic initiation factor 4G, a polypeptide factor involved in the initiation of ribosome-mediated translation.
Identifier: GO:0031370
Synonyms: eIF4G binding
Parent terms: is a translation initiation factor binding
Aspect: molecular function
Evidence codes: IEA electronic annotation

Genes annotated directly (1):
- ded1: enables, IEA
